# ZNF84 (zinc finger protein 84)

Organism: Homo sapiens
Source: TFLink, small- and large-scale evidence

Targets (2045):
AAAS, AAGAB, AARSD1, ABAT, ABCA7, ABCB8, ABCF3, ABHD14A, ABHD14A-ACY1, ABHD17B, ABHD2, ABITRAM, ACCS, ACKR2, ACO2, ACOT13, ACOX1, ACTG1, ACTMAP, ACTR2, ACTR3, ACTR3C, ADAM15, ADAP1, ADAR,
ADCY7, ADIPOR2, ADK, ADM, ADRM1, ADSS1, AFAP1L2, AFF1, AGA, AGPAT3, AGPAT4, AGPS, AHCYL1, AHCYL2, AHSA2P, AIDA, AIMP1, AKAP3, AKAP9, AKIP1, AKIRIN2, AKR1A1, AKT1S1, ALDH4A1, ALDH7A1,
ALDOA, ALG2, ALG3, ALKBH7, ALOXE3, AMBRA1, AMDHD1, AMN1, AMOTL2, ANAPC1, ANAPC13, ANAPC5, ANGEL2, ANKMY2, ANKRD13A, ANKRD13C-DT, ANKRD17, ANKRD24, ANKRD27, ANKRD49, ANKS1A, ANKS3, ANXA2R, AP1M2, AP2B1,
AP2S1, AP3B1, AP3S1, AP3S2, APBB2, APBB3, APC, APH1B, APMAP, APOLD1, APPBP2, AQR, ARG2, ARHGAP11B, ARHGAP26, ARHGAP32, ARHGDIA, ARHGEF1, ARHGEF17, ARHGEF37, ARID1A, ARID1B, ARID2, ARID4B, ARL13B,
ARL15, ARL2BP, ARL5B, ARL6IP1, ARL6IP6, ARMC7, ARMH1, ARNT2, ARPC4, ARPC4-TTLL3, ARV1, ASAH1, ASB7, ASCC1, ASDURF, ASH1L, ASL, ASNS, ASNSD1, ASTE1, ATF1, ATF2, ATF4, ATF7, ATF7-NPFF,
ATF7IP, ATG101, ATG12, ATG14, ATG16L2, ATG3, ATM, ATP10B, ATP2B4, ATP2C1, ATP5F1C, ATP5MG, ATP5PO, ATP6V1A, ATP6V1E2, ATP8A1, ATR, ATXN7L3, AUP1, AVL9, AZI2, B3GALNT2, B4GALT3, B4GALT7, B9D1,
BAG6, BAHD1, BANF1, BAZ1B, BAZ2A, BBIP1, BBX, BCAS3, BCCIP, BCDIN3D, BCL2L14, BCL2L15, BCL2L2, BCL6, BCL9L, BET1, BET1L, BHLHE41, BICD2, BIN1, BIN3, BIRC2, BLZF1, BMF, BMP4,
BNIP3L, BORCS8, BPNT1, BRAT1, BRCA2, BRD10, BRD2, BRD8, BRI3, BRK1, BROX, BRSK1, BTRC, BUD23, BZW1, BZW2, C11orf24, C11orf71, C14orf119, C15orf40, C18orf21, C19orf48P, C19orf53, C1orf174, C1RL,
C21orf91, C2orf42, C2orf68, C2orf69, C2orf81, C3orf38, C4orf33, C5orf52, C6orf62, C9orf85, CA13, CACTIN, CACYBP, CAGE1, CALM1, CALM2, CALM3, CALU, CAMK2N1, CANT1, CAPG, CAPNS1, CAPZA1, CAPZA2, CARD14,
CASKIN2, CASP2, CASP7, CASP8, CASP9, CASZ1, CATSPERD, CBLN3, CBR4, CBY1, CCDC112, CCDC137, CCDC142, CCDC148, CCDC15, CCDC174, CCDC18, CCDC191, CCDC25, CCDC38, CCDC51, CCDC59, CCDC9, CCDC97, CCHCR1,
CCNB3, CCND1, CCND2, CCND3, CCNH, CCNL2, CCNT2, CCNY, CCPG1, CCT4, CD164, CD2BP2, CD320, CDC123, CDC14A, CDC25B, CDC34, CDC37L1, CDC42EP4, CDC42SE1, CDC45, CDC50A, CDCA7, CDCA7L, CDIN1,
CDIPT, CDK19, CDK6, CDKL3, CDKN1B, CDKN2AIP, CDON, CDV3, CEMIP2, CENATAC, CENPE, CENPF, CENPI, CENPL, CENPN, CENPP, CENPT, CENPU, CENPW, CEP120, CEP128, CEP152, CEP250, CEP41, CEP63,
CEP95, CEPT1, CERK, CETN3, CFAP119, CFAP221, CFAP418, CFAP53, CFAP69, CFAP96, CFAP97, CGGBP1, CHCHD5, CHD1, CHD2, CHD8, CHEK1, CHMP2A, CHMP3, CHMP4A, CHMP4C, CHP1, CIAO2A, CIPC, CITED2,
CKS1B, CKS2, CLASP1, CLHC1, CLPTM1, CLSPN, CLTC, CMC2, CNBP, CNDP2, CNKSR1, CNNM2, CNNM4, CNOT10, CNOT4, CNOT9, CNPY2, CNPY4, CNTLN, CNTRL, COA1, COA6, COASY, COG4, COG8,
COIL, COL17A1, COLGALT1, COMMD1, COMMD6, COMTD1, COPA, COPE, COPG1, COPS4, COPS5, COPZ1, COQ10B, COQ5, CORO2A, CORO7, COTL1, COX20, COX6A1, CPAP, CPEB4, CPSF2, CPSF4, CPVL, CRAT,
CREB3, CRIPT, CRTC2, CRYBG1, CRYZL1, CS, CSHL1, CSNK1A1, CSNK1G2, CSNK2A1, CSNK2A2, CSNK2B, CTDSP1, CTDSPL2, CTNNA1, CTNNBIP1, CTR9, CUL2, CWC22, CWC27, CXCR4, CYB561A3, CYB5D1, CYBRD1, CYCS,
CYFIP1, CYP2R1, CYRIB, CYTH1, DAB2IP, DALRD3, DAP3, DARS2, DAZAP2, DBP, DCAF12, DCAF13, DCAF15, DCAF17, DCLRE1A, DCLRE1C, DCP1B, DCP2, DCPH1, DCTN5, DCTN6, DCTPP1, DCUN1D3, DDA1, DDX23,
DDX3X, DDX49, DDX5, DDX50, DDX54, DENND2B, DENND4A, DEPDC1B, DESI1, DGAT2, DGCR8, DGKA, DGKH, DGLUCY, DGUOK, DHRS7B, DHX36, DHX38, DHX57, DHX8, DIAPH1, DIAPH2, DIDO1, DIS3, DKK1,
DLAT, DLD, DLST, DMKN, DMXL1, DNAAF11, DNAAF3, DNAAF8, DNAI7, DNAJA3, DNAJB11, DNAJB4, DNAJC1, DNAJC19, DNAJC28, DNAJC30, DNAJC5, DNM3, DNMT1, DOHH, DOK1, DPH2, DPM1, DPP3, DPP8,
DPP9, DPY30, DRAM2, DRC10, DRC3, DRC9, DRG1, DRG2, DSN1, DTD1, DTWD1, DUS4L, DUSP14, DUSP19, DUSP4, DUSP6, DUT, DYNC1I2, DYNC1LI1, DYNC2I1, DYNLL1, DZIP1L, EAF2, ECE2, ECH1,
EDRF1, EED, EEF1AKMT4, EEF1AKMT4-ECE2, EEFSEC, EFCAB5, EFCAB7, EFHB, EFHC1, EFNA1, EHBP1, EHD1, EHHADH, EID2, EIF1, EIF1AD, EIF2A, EIF2B1, EIF2B2, EIF2S2, EIF3B, EIF3M, EIF4A2, EIF4E, EIF4G3,
EIF4H, EIPR1, ELAC2, ELMO2, ELOB, ELP2, EMC2, EMP1, ENC1, ENDOV, ENO1, ENTR1, EOLA1, EPDR1, EPG5, EPM2AIP1, EPOR, ERCC1, ERCC5, ERCC6, ERCC8, ERG28, ERH, ERI2, ERVK3-1,
ESAM, ESD, ESF1, ESR2, ETF1, ETFBKMT, ETFRF1, ETV2, ETV6, EWSR1, EXD1, EXOC7, EXTL2, F12, FAM110A, FAM117A, FAM117B, FAM133B, FAM135A, FAM161A, FAM174B, FAM227A, FAM227B, FAM228B, FAM229B,
FAM32A, FAM53C, FAM91A1, FAN1, FANCG, FANCI, FASTKD2, FASTKD4, FAT1, FBXL18, FBXL19, FBXL6, FBXL8, FBXO33, FBXO41, FBXO45, FBXO5, FBXW11, FBXW7, FDPS, FEM1A, FEM1B, FER, FERMT2, FGF9,
FGFR1OP2, FIGNL1, FIS1, FITM2, FKBP14, FKBP2, FKBP7, FLYWCH1, FMC1, FMN1, FNTB, FOSL2, FOXO4, FOXP2, FOXP4, FRAT1, FRK, FRMD5, FRMD6, FRS2, FTL, FUCA2, FURIN, FUS, FUZ,
FXN, FXR1, FXYD3, FZD4, G3BP1, G6PD, GABARAP, GABPB1, GAK, GALE, GALNT7, GART, GAS2L1, GCA, GCC2, GCDH, GCHFR, GDAP2, GDF15, GDF5, GDF9, GDPD5, GEMIN6, GFI1, GFM1,
GFOD2, GGA1, GGA3, GGCT, GGNBP2, GGPS1, GH1, GHDC, GHITM, GID8, GINS1, GINS3, GLI1, GLO1, GLS, GLT8D1, GMDS, GMPR2, GNA12, GNB1L, GNB2, GNL1, GNL3, GOLGA3, GOLGB1,
GOLIM4, GOLPH3, GON4L, GOPC, GORAB, GORASP1, GOT1, GPANK1, GPAT3, GPR108, GPR146, GPR19, GPRASP3, GPRC5C, GPS2, GRHL3, GRK6, GSAP, GSK3B, GSPT1, GSTCD, GSTO2, GSTZ1, GTF2B, GTF2H1,
GTF2H3, GTF2IRD1, GTF3C2, GTF3C5, GTPBP2, GULP1, H2AC11, H2AC21, H2AC25, H2AZ1, H2BC13, H3-3A, H4C1, HACD1, HACD2, HACL2, HADHA, HADHB, HAPSTR1, HAUS4, HAUS8, HBP1, HCFC1R1, HDAC2, HDGF,
HDHD5, HDLBP, HECTD2, HELLS, HEMK1, HERPUD2, HEXA, HEXB, HGSNAT, HIBADH, HIGD1A, HINT3, HIRIP3, HIVEP3, HM13, HMBOX1, HMGA2, HMGN1, HNF4A, HNRNPA1, HNRNPD, HNRNPDL, HNRNPF, HNRNPH1, HNRNPK,
HNRNPL, HNRNPUL1, HNRNPUL2, HNRNPUL2-BSCL2, HOXA10, HOXA13, HOXA3, HOXA7, HOXB7, HPS5, HS3ST1, HSD11B1L, HSD17B11, HSD17B12, HSD17B4, HSF2, HSP90AB1, HSP90B1, HSPA13, HSPA1A, HSPA1B, HSPA9, HTD2, HTRA2, HYAL2,
IAH1, IARS1, ICAM5, ID1, ID3, IDH1, IDH3B, IDI1, IFIH1, IFT20, IFT52, IFT70A, IFT80, IKBKE, IKBKG, IL17RC, IL23A, IL5, ILF3, IMMP2L, IMP4, INO80C, INTS12, INTS13, INTS2,
INTS9, IP6K2, IPO4, IQCB1, IQCH, IQGAP1, IRF6, ISG20, ISOC2, ITFG1, ITFG2, ITGB1, ITGB3BP, ITM2B, ITPRIP, ITSN1, JADE2, JAG1, JAK2, KANSL1, KANSL3, KAT2A, KAT5, KAT7, KATNBL1,
KAZALD1, KAZN, KBTBD4, KCMF1, KCTD1, KCTD10, KCTD21, KDM2A, KDM3A, KDSR, KHNYN, KIAA0319L, KIAA1143, KIAA1191, KIF15, KIF20A, KIF2A, KIFBP, KIN, KITLG, KLC4, KLHDC10, KLHL26, KLHL27, KLHL7,
KLHL8, KLRG1, KMT2A, KMT5A, KPNA6, KPNB1, KPTN, KRABD1, KRT15, KRT8, KYAT1, KYAT3, L3MBTL4, LACTB, LAPTM4A, LARP1, LARP7, LASP1, LDAF1, LDAH, LEMD3, LENG8, LEPR, LEPROT, LETMD1,
LIN37, LIN54, LIN7C, LINS1, LIPE, LLPH, LMF1, LNPEP, LONP1, LPP, LRBA, LRFN4, LRP3, LRP6, LRPPRC, LRRC14, LRRC23, LRRC41, LRRC8A, LRRFIP2, LSG1, LSM14A, LSM5, LTAP1, LTB4R2,
LTBR, LUC7L2, LUC7L3, LYRM1, LYRM7, LZIC, LZTS3, M6PR, MADD, MAGIX, MAML1, MAN2A2, MAN2B1, MANF, MAOA, MAP2K3, MAP3K11, MAP3K13, MAP3K5, MAP3K7, MAP7D1, MAPK6, MAPK7, MARCHF7, MARS1,
MASP2, MAST4, MAT2A, MAU2, MAZ, MBLAC2, MBTD1, MCEE, MCFD2, MCM6, MCOLN1, MCRIP2, MCRS1, MCTP2, MDH1B, MDH2, MDP1, MECOM, MED27, MEF2B, MEF2C, MEF2D, MEIG1, MEIS1, MELTF,
MEMO1, MET, METTL15, METTL25, METTL26, METTL2B, METTL8, MFAP3L, MFN1, MGAT1, MGRN1, MIA2, MIA3, MICAL3, MICOS10, MICOS10-NBL1, MICOS13, MIEF2, MIGA1, MIS18BP1, MITD1, MKKS, MKNK1, MLF2, MLH1,
MLKL, MLLT3, MLST8, MMADHC, MNT, MOCS3, MORF4L2, MORN2, MORN4, MPDU1, MPHOSPH10, MPHOSPH9, MPIG6B, MPLKIP, MPND, MPV17, MRAS, MRE11, MRM2, MROH8, MRPL18, MRPL19, MRPL2, MRPL20, MRPL3,
MRPL30, MRPL32, MRPL35, MRPL43, MRPL46, MRPL48, MRPS11, MRPS21, MRPS23, MRPS24, MRPS27, MRPS33, MRPS7, MRRF, MSANTD2, MSI2, MSL2, MT1E, MTA2, MTAP, MTARC2, MTERF1, MTERF3, MTF2, MTFR2,
MTHFD2, MTIF2, MTMR14, MTMR9, MTPN, MTRF1L, MTRFR, MUS81, MUTYH, MVP, MXI1, MYCL, MYL11, MYL12A, MYL12B, MYO10, MYO15B, MYO19, MYO9B, NAA30, NAA38, NAA50, NABP2, NACA, NACC1,
NADK2, NANP, NARS2, NAT10, NAV1, NBDY, NBEA, NBPF11, NBPF12, NCDN, NCF2, NCOA2, NCOR2, NCSTN, NDC1, NDRG2, NDUFA1, NDUFA9, NDUFAF2, NDUFAF3, NDUFAF5, NDUFB1, NDUFB3, NDUFB9, NDUFS2,
NDUFS3, NDUFV3, NECTIN3, NEDD9, NEIL1, NEK10, NEK11, NEK8, NELFA, NEU1, NFATC4, NFU1, NFXL1, NFYA, NGDN, NGRN, NHLRC2, NHLRC3, NICN1, NIFK, NIN, NINJ2, NIP7, NKIRAS1, NKTR,
NKX3-2, NLGN2, NME1, NME2, NME7, NMNAT1, NOCT, NOL4L, NOL6, NOL8, NOP2, NPAT, NPM3, NPTN, NR1D1, NR1H2, NR2C2AP, NR3C2, NR6A1, NSD3, NSL1, NSUN6, NUB1, NUBP2, NUCLEOLIN,
NUDT1, NUDT17, NUDT22, NUDT5, NUF2, NUMA1, NUP35, NUP58, NUP85, NXN, OARD1, OASL, OCIAD1, ODF2L, ODR4, OGA, OPA1, OPTN, ORC6, OSBPL10, OSBPL1A, OSBPL2, OSBPL9, OSCAR, OSGEPL1,
OSGIN1, OTUD6B, OXR1, OXSR1, P3H1, P4HB, PACRGL, PAFAH1B3, PALB2, PALLD, PAN2, PARK7, PARN, PARP14, PARP3, PAXBP1, PBRM1, PBX1, PBX3, PBXIP1, PCBP2, PCNP, PCNX3, PCSK5, PDE12,
PDE7A, PDIA4, PDIA6, PDPK1, PDXDC1, PEAK1, PEMT, PER1, PEX11A, PEX12, PEX14, PEX39, PEX5, PFDN4, PGBD3, PGD, PGK1, PGLS, PGM2L1, PGPEP1, PHF12, PHF14, PHF5A, PHKB, PHLDA1,
PHLDB1, PHPT1, PHRF1, PI4K2A, PIBF1, PIERCE2, PIF1, PIGB, PIGBOS1, PIGF, PIGO, PIK3C2B, PIK3C3, PIK3R3, PIK3R4, PIPOX, PITPNM1, PITPNM3, PITRM1, PITX2, PJA2, PKIA, PKN2, PKNOX1, PKP3,
PKP4, PLAAT3, PLAG1, PLCH1, PLCXD1, PLEKHA8, PLEKHF2, PLEKHH3, PLGRKT, PLK3, PLSCR4, PMPCA, PMVK, PNISR, PNN, PNPLA2, PNPLA6, PNPLA8, POC1A, POC1B, POC1B-GALNT4, POLE3, POLG, POLR1A, POLR1B,
POLR1G, POLR3A, POLR3G, POMT2, POP4, POP5, POR, POT1, POU2F1, POU6F1, PPFIBP1, PPIB, PPIC, PPIP5K2, PPM1B, PPM1D, PPM1F, PPM1L, PPP1R13L, PPP1R14B, PPP1R18, PPP1R2, PPP1R8, PPP2R1A, PPP2R3C,
PPP2R5B, PPP2R5E, PPP4R3B, PPP6R1, PPRC1, PPT2, PQBP1, PRC1, PRCC, PRDM1, PRDM10, PRELID1, PRH1, PRKAB2, PRKAR1A, PRKCI, PRKD2, PRMT1, PRMT2, PRMT5, PRORP, PROSER1, PRPF40A, PRPF40B, PRPF8,
PRR14L, PRR15L, PRR3, PRR34, PRR4, PRRT1, PRSS16, PRSS22, PSAP, PSAT1, PSENEN, PSIP1, PSMA2, PSMA5, PSMB6, PSMC2, PSMC3, PSMD1, PSMD13, PSMD3, PSME2, PSPC1, PTCD1, PTCD3, PTCH1,
PTDSS1, PTEN, PTGES3L, PTMA, PTP4A2, PTPA, PTPDC1, PTS, PUM1, PUS10, PWWP2A, PYCR1, PYGB, PYM1, QARS1, QRICH1, QTRT2, RAB10, RAB11A, RAB11B, RAB18, RAB21, RAB24, RAB27A, RAB30,
RAB5A, RABL3, RAD50, RAD51, RAD54B, RAD9A, RAD9B, RAET1L, RAG1, RALA, RALB, RALBP1, RALY, RANBP1, RANBP2, RAP1B, RAP2A, RAP2B, RARG, RARRES1, RASAL2, RASSF6, RBBP4, RBCK1, RBIS,
RBM18, RBM34, RBM4, RBM47, RBM7, RBM8A, RBMS2, RBMXL1, RBPJ, RCC1, RDH10, RDH14, RFC5, RFWD3, RFX2, RFXANK, RGL2, RGMB, RGS5, RGS9, RGS9BP, RGSL1, RHBDD3, RHEB, RHOA,
RHOB, RHOC, RHOQ, RIBC1, RIC8A, RIC8B, RIMOC1, RIN1, RIOK1, RIOK2, RITA1, RMDN1, RMI1, RMND1, RMND5A, RNASEH2A, RNASEH2C, RNASEK, RNASEK-C17orf49, RNF11, RNF141, RNF186, RNF187, RNF31, RNF40,
RNF44, RNF6, RNFT1, RNFT2, RNPEP, RNPEPL1, RPA2, RPA3, RPAP1, RPF1, RPH3AL, RPL10A, RPL15, RPL21, RPL22, RPL22L1, RPL23, RPL28, RPL29, RPL3, RPL32, RPL35, RPL35A, RPL36, RPL4,
RPL5, RPL7, RPL9, RPLP0, RPN2, RPP14, RPRD1B, RPRD2, RPS12, RPS13, RPS15, RPS19BP1, RPS20, RPS23, RPS27A, RPS27L, RPS6KA1, RPS7, RPS8, RPUSD3, RPUSD4, RRAGA, RRAGB, RRM2B, RRP15,
RRP36, RRP9, RSBN1, RSBN1L, RSL1D1, RSRC1, RTEL1, RTEL1-TNFRSF6B, RTF2, RTKN2, RTL10, RUFY2, RWDD1, RXRB, S100PBP, SACK1B, SAMD10, SAMD13, SAMHD1, SAMM50, SAP130, SAP18, SARM1, SATB1, SAXO2,
SAYSD1, SBNO1, SBNO2, SCAMP1, SCAMP3, SCIN, SCLT1, SCP2, SCYL3, SDR39U1, SEC22C, SEC23B, SEC31A, SEC61A1, SEC61B, SECISBP2, SECISBP2L, SELENOW, SEMA4B, SEPTIN6, SERBP1, SERP1, SERTAD2, SETD1A, SETD4,
SETD9, SETDB1, SF3B1, SF3B3, SF3B6, SFR1, SFT2D3, SGF29, SGK1, SGO2, SGPP2, SGTA, SH2B3, SH2D6, SH3RF2, SHB, SHC1, SHC4, SHISA5, SHOC2, SHROOM3, SIAE, SIK3, SIPA1L1, SIPA1L3,
SIRAL1, SIRT3, SIRT4, SIRT6, SIX5, SKA3, SKIL, SKP1, SLC12A6, SLC12A9, SLC16A1, SLC22A4, SLC25A19, SLC25A24, SLC25A35, SLC25A45, SLC25A5, SLC25A53, SLC26A2, SLC33A1, SLC35A3, SLC35A4, SLC35B1, SLC35B3, SLC35C1,
SLC35D3, SLC38A10, SLC39A4, SLC39A6, SLC39A9, SLC3A2, SLC41A3, SLC5A2, SLC60A1, SLC67A1, SLC7A8, SLIRP-OT1, SLMAP, SLTM, SLX4IP, SMARCD2, SMARCE1, SMC1A, SMC3, SMC4, SMG7, SMG8, SMIM26, SMIM7, SMPDL3A,
SMTN, SNAPC5, SNRNP40, SNRPA, SNRPB2, SNRPC, SNX1, SNX11, SNX2, SNX8, SOCS2, SOCS5, SOD2, SON, SOS1, SOX14, SOX6, SOX9, SP1, SPA17, SPACA5, SPAG5, SPATA24, SPATA7, SPCS1,
SPECC1, SPNS1, SPRING, SPRY4, SPSB3, SQSTM1, SRCAP, SREBF2, SREK1IP1, SRI, SRP72, SRRM2, SRSF5, SRSF7, SS18, SSBP1, SSBP2, ST13, ST7L, STAP2, STAT3, STAT6, STC2, STK11IP, STK17B,
STK33, STK35, STK40, STMN3, STRIP2, STUB1, STX18, STX3, STXBP5, SUB1, SUCLG1, SUGCT, SUGP1, SULT1C2, SUPT16H, SURF6, SWSAP1, SWT1, SYNCRIP, SYNGR4, SYT8, SYVN1, TACC2, TADA3, TAF11,
TAF13, TAF15, TAF1D, TAF6, TAF6L, TAF8, TAFA2, TAGLN2, TAMM41, TANK, TARBP2, TARDBP, TARS2, TAS2R14, TATDN1, TATDN3, TBC1D12, TBC1D15, TBC1D17, TBC1D22A, TBCCD1, TBCEL, TBCK, TBK1, TBL3,
TBX3, TC2N, TCF12, TCF19, TCP1, TCP11L2, TCTA, TDP1, TDP2, TECPR1, TENT2, TENT5A, TEP1, TET2, TEX2, TFAP2A, TFG, TGIF1, THOC6, TIA1, TIAL1, TICAM2, TIGD2, TIGD6, TIMM17A,
TIMM17B, TIMM22, TINF2, TJP3, TLCD1, TLE4, TLN1, TLR3, TM4SF1, TMED2, TMED4, TMED5, TMED7, TMED9, TMEM138, TMEM143, TMEM147, TMEM14B, TMEM167B, TMEM175, TMEM184A, TMEM184C, TMEM209, TMEM219, TMEM237,
TMEM248, TMEM256, TMEM256-PLSCR3, TMEM259, TMEM260, TMEM35B, TMEM37, TMEM41A, TMEM41B, TMEM53, TMEM62, TMEM63A, TMEM63C, TMEM68, TMEM94, TMEM9B, TMPO, TMTC2, TMUB2, TNFAIP1, TNFRSF1A, TNNT2, TNPO2, TNPO3, TOB1,
TOE1, TOLLIP, TOM1L2, TOMM22, TOMM40, TOMM5, TOR1AIP1, TOX4, TP53, TP53BP1, TP53BP2, TPBG, TPCN1, TPP2, TPR, TPRA1, TPRN, TPX2, TRA2A, TRA2B, TRABD2A, TRADD, TRAF6, TRAK1, TRAPPC3,
TRAPPC8, TRIAP1, TRIM25, TRIM26, TRIM31, TRIM33, TRIM35, TRIM41, TRIM59, TRIM69, TRIP10, TRIT1, TRMT1, TRMT11, TRMT1L, TRMT2A, TRMT61A, TRPT1, TRRAP, TSEN54, TSG101, TSGA10, TSLIG1, TSLIG2, TSLIG3B,
TSN, TSPAN12, TSPAN13, TSSC4, TST, TTC13, TTC14, TTC17, TTC21B, TTC23, TTC31, TTC32, TTC7A, TTC8, TTC9C, TTI1, TTI2, TTLL7, TUBG2, TUT1, TUT7, TWNK, TXNIP, TXNL1, TXNL4B,
TXNRD1, TYK2, TYW1, U2AF1L4, U2AF2, UBA1, UBAP2, UBAP2L, UBB, UBC, UBE2B, UBE2D3, UBE2I, UBE2Z, UBE3B, UBIAD1, UBN2, UBP1, UBR4, UBTF, UBXN1, UBXN11, UBXN2A, UCHL3, UEVLD,
UFD1, UFSP1, UFSP2, UGDH, UGP2, UIMC1, ULBP2, ULK3, ULK4, UMAD1, UPF1, UQCC2, UQCC6, UQCR10, UQCRC2, UQCRH, UQCRQ, UROS, USE1, USF1, USF3, USP15, USP18, USP35, USP36,
USP37, USP39, USP42, USP53, USP8, UTP18, UTP3, UTP6, UTRN, UXT, VAC14, VASP, VDAC2, VEGFA, VIM, VIRMA, VMA22, VMP1, VPS18, VPS29, VPS35, VPS41, VPS53, VPS72, VRK2,
VSNL1, VTI1A, WASF2, WBP1, WBP2, WDR11, WDR37, WDR4, WDR43, WDR5, WDR53, WDR54, WDR55, WDR59, WDR6, WDR73, WDR74, WDR89, WDR93, WDSUB1, WRAP53, WSCD1, WTAP, WWP1, XPNPEP3,
XPO1, XRCC6, XYLT2, YAP1, YARS1, YARS2, YBX3, YIPF1, YTHDF3, YWHAE, YY1AP1, ZAR1L, ZBP1, ZBTB1, ZBTB17, ZBTB25, ZBTB3, ZBTB35, ZBTB37, ZBTB4, ZBTB41, ZBTB43, ZBTB7B, ZC3H13, ZC3H15,
ZC3H7A, ZC3HAV1, ZCCHC17, ZCCHC8, ZCWPW2, ZDHHC2, ZDHHC21, ZDHHC4, ZDHHC6, ZFAND1, ZFAND3, ZFP36L1, ZFYVE26, ZFYVE27, ZGRF1, ZMAT5, ZNF12, ZNF174, ZNF181, ZNF182, ZNF19, ZNF195, ZNF200, ZNF212, ZNF219,
ZNF226, ZNF266, ZNF276, ZNF280D, ZNF324, ZNF33A, ZNF365, ZNF383, ZNF384, ZNF398, ZNF423, ZNF425, ZNF428, ZNF44, ZNF48, ZNF501, ZNF502, ZNF516, ZNF557, ZNF572, ZNF585B, ZNF609, ZNF622, ZNF668, ZNF684,
ZNF687, ZNF695, ZNF700, ZNF76, ZNF770, ZNF8, ZNF839, ZNF846, ZNF860, ZNF865, ZNHIT3, ZNHIT6, ZNRD2, ZRANB2, ZSCAN26, ZSCAN29, ZSCAN32, ZSCAN5A, ZSWIM4, ZWILCH
